Compound: TAMSULOSIN HYDROCHLORIDE
Species: Homo sapiens
Database: DGIdb

Targets (6):
- ADRA1A (adrenoceptor alpha 1A): inhibitor; ChEMBL, GuideToPharmacology, TEND, TTD, TdgClinicalTrial
- ADRA1B (adrenoceptor alpha 1B): inhibitor; ChEMBL, GuideToPharmacology, TEND, TdgClinicalTrial
- ADRA1D (adrenoceptor alpha 1D): inhibitor; ChEMBL, GuideToPharmacology, TEND, TdgClinicalTrial
- AR (androgen receptor): DTC
- CYP2D6 (cytochrome P450 family 2 subfamily D member 6 (gene/pseudogene)): FDA, PharmGKB
- CYP3A4 (cytochrome P450 family 3 subfamily A member 4): PharmGKB
